# PMC5577301-in-17-237-s001.xls-AR Upregulated DEGs-Kidney GDS724 GENE AR

Organism: Homo sapiens
Source: Enrichr library Rummagene transcription factors
Set type: gene sets mined from supplementary tables of open-access papers
Resource: https://rummagene.com/

Genes (192):
ACTG1, ACTN1, ACTR2, ACTR3, ADCY7, ALOX5AP, ANKRD17, ANXA1, ANXA5, ARHGDIB, ARL6IP5, ARPC1B, ARPC2, ARPC5, B2M, BASP1, BAZ1A, BCL6, BIRC3, BST2, C1QB, C1R, C1S, CASP4, CASP5,
CCL19, CCL20, CCL5, CD163, CD37, CD3D, CD48, CD52, CD53, CD55, CD68, CD69, CD74, CD8A, CEBPB, CFB, CFHR1, CFHR2, CLIC1, CLK1, COL3A1, CORO1A, CRLF3, CSTA, CXCL11,
CXCL9, CYBB, CYTH1, DDX3Y, DEK, DNAJC25, DNAJC25-GNG10, EMP3, EVI2B, FABP5, FABP5P3, FCER1G, FCGR2A, FCGR3A, FCGR3B, FNBP1, GALNT1, GBP1, GBP2, GBP3, GLUL, GMFG, GNAI2, GPNMB, GPR65,
GPX1, GZMA, H2AZ1, HBB, HBD, HCLS1, HEXB, HLA-DMA, HLA-DRA, HLA-DRB1, HLA-DRB3, HLA-DRB4, HLA-DRB5, HMGB2, HNRNPA1, HNRNPA1L2, HNRNPA1L3, IFI30, IFNGR1, IGSF6, IL4R, IL7R, IQGAP1, ISG20, ITGB2,
JCHAIN, KLRD1, KPNA2, LAPTM5, LASP1, LBR, LCP1, LCP2, LGALS1, LITAF, LSP1, LTF, LY75, LY75-CD302, LY96, LYZ, MACROH2A1, MAFF, MAPRE1, MARCKS, MCL1, MICA, MICB, MNDA, MORC3,
MRC1, MTHFD2, MYH9, MYOF, N4BP1, NAMPT, NBN, NCOR2, NFKBIA, NMI, NPC2, NXF1, P2RY14, PDE4B, PEA15, PLEK, PLSCR1, PLXNC1, PRP4K, PSMA4, PSMB10, PSMB9, PSME1, PTPRC, PYHIN1,
RAC1, RAP1A, RGS2, RPS19, S100A11, SDCBP, SELL, SERPINB1, SERPING1, SH3BGRL, SLA, SMCHD1, SRGN, SRSF11, SRSF4, STAT1, TAP1, TGFBI, TIMP1, TLR2, TMSB10, TMSB4X, TNC, TNFAIP2, TNFAIP8,
TNFRSF1B, TNFSF10, TPD52L2, TSPO, TUBA1A, TUBA1B, TYROBP, UBD, UBE2L6, UCP2, VCAN, VIM, WARS1, WFDC2, YARS2, YWHAH, ZEB2

Study: PMC5577301, GDS724
